GO term: regulation of organ growth
Species: Danio rerio
Database: Gene Ontology annotations
Description: Any process that modulates the frequency, rate or extent of growth of an organ of an organism.
Identifier: GO:0046620
Parent terms: is a regulation of developmental growth; is a regulation of multicellular organismal process
Regulates: regulates organ growth
Child terms with annotated genes: positive regulation of organ growth (2); regulation of heart growth (9)
Aspect: biological process
Evidence codes: IBA biological aspect of ancestor; IMP mutant phenotype

Genes annotated directly (3):
- yap1 (Yes1 associated transcriptional regulator): acts upstream of or within, IMP PMID:27428308
- lats2 (large tumor suppressor kinase 2): involved in, IBA
- hhex (hematopoietically expressed homeobox): acts upstream of or within, IMP PMID:14568547

Further genes annotated to more specific terms (9):
cdk9, cpt1b, hdac1, larp7, prrx1b, ruvbl1, ruvbl2, tbx20, trpc6a
